Organism: Rattus norvegicus
Source: Gene Ontology annotations
Aspect: molecular function
Evidence codes: IBA biological aspect of ancestor; IEA electronic annotation; ISO sequence orthology

Genes annotated directly (3):
- Ep300: enables, ISO
- Kat2a: enables, IBA; IEA; ISO
- Mcm3ap (minichromosome maintenance complex component 3 associated protein): enables, IEA; ISO

Genes annotated directly: enables, IBA (4):
Kat2b Kat6a Kat6b Kat7

Further genes annotated to more specific terms (8):
- Jade1 (jade family PHD finger 1)
- Jade2 (jade family PHD finger 2)
- Brd1 (bromodomain containing 1)
- Ing4 (inhibitor of growth family, member 4)
- Crebbp
- Brpf3 (bromodomain and PHD finger containing, 3)
- Meaf6 (MYST/Esa1-associated factor 6)
- Gtf3c4 (general transcription factor IIIC subunit 4)

GO term: histone H3 acetyltransferase activity
Catalysis of the reaction: acetyl-CoA + histone H3 = CoA + acetyl-histone H3.
Identifier: GO:0010484
Synonyms: H3 histone acetylase activity; H3 histone acetyltransferase activity
Parent terms: is a histone acetyltransferase activity
Child terms with annotated genes: histone H3K14 acetyltransferase activity (10); histone H3K9 acetyltransferase activity (3); histone H3K18 acetyltransferase activity (3); histone H3K23 acetyltransferase activity (1); histone H3K4 acetyltransferase activity (1); histone H3K27 acetyltransferase activity (2); histone H3K122 acetyltransferase activity (1)
